Disease: Coffin-Siris syndrome 5
Species: Caenorhabditis elegans
Database: Alliance of Genome Resources disease annotations
Description: A Coffin-Siris syndrome characterized by delayed psychomotor development, intellectual disability, coarse facial features, and hypoplasia of the distal phalanges, particularly the fifth digit that has material basis in heterozygous mutation in the SMARCE1 gene on chromosome 17q21.2.
Identifier: DOID:0112368
Synonyms: CSS5
Parent terms: is a Coffin-Siris syndrome
Evidence codes: IEA electronic annotation

Associated genes (1):
- swsn-3 (HMG box domain-containing protein): implicated via orthology, IEA based on SMARCE1 (Hsa)
